Organism: Mus musculus
Source: miEAA, GO Annotations indirect mature

microRNAs (259):
mmu-let-7b-5p, mmu-let-7i-5p, mmu-miR-101a-3p, mmu-miR-101b-3p, mmu-miR-105, mmu-miR-106a-5p, mmu-miR-10a-5p, mmu-miR-10b-5p, mmu-miR-1187, mmu-miR-1192, mmu-miR-1195, mmu-miR-1198-5p, mmu-miR-1199-5p, mmu-miR-124-3p, mmu-miR-125a-3p, mmu-miR-125b-1-3p, mmu-miR-1264-3p, mmu-miR-129-1-3p, mmu-miR-129-2-3p, mmu-miR-129-5p, mmu-miR-132-3p, mmu-miR-133a-3p, mmu-miR-135a-5p, mmu-miR-136-5p, mmu-miR-141-3p,
mmu-miR-142a-3p, mmu-miR-143-3p, mmu-miR-143-5p, mmu-miR-144-3p, mmu-miR-146a-5p, mmu-miR-148a-3p, mmu-miR-148b-3p, mmu-miR-149-5p, mmu-miR-150-5p, mmu-miR-152-3p, mmu-miR-155-5p, mmu-miR-15a-5p, mmu-miR-16-5p, mmu-miR-17-5p, mmu-miR-181a-5p, mmu-miR-181b-5p, mmu-miR-181c-5p, mmu-miR-181d-5p, mmu-miR-1843b-5p, mmu-miR-185-5p, mmu-miR-1896, mmu-miR-1897-5p, mmu-miR-18a-5p, mmu-miR-190a-5p, mmu-miR-1933-3p,
mmu-miR-1942, mmu-miR-1943-5p, mmu-miR-1946a, mmu-miR-1946b, mmu-miR-1949, mmu-miR-1955-3p, mmu-miR-1955-5p, mmu-miR-1960, mmu-miR-1969, mmu-miR-1971, mmu-miR-1981-5p, mmu-miR-19a-3p, mmu-miR-19b-3p, mmu-miR-1a-3p, mmu-miR-200a-3p, mmu-miR-200b-3p, mmu-miR-200c-3p, mmu-miR-203-3p, mmu-miR-205-5p, mmu-miR-208a-5p, mmu-miR-20a-5p, mmu-miR-210-3p, mmu-miR-214-3p, mmu-miR-216a-5p, mmu-miR-217-5p,
mmu-miR-21a-5p, mmu-miR-22-3p, mmu-miR-223-3p, mmu-miR-23a-5p, mmu-miR-24-3p, mmu-miR-25-3p, mmu-miR-26a-5p, mmu-miR-26b-5p, mmu-miR-290a-5p, mmu-miR-291a-3p, mmu-miR-292a-5p, mmu-miR-294-3p, mmu-miR-295-3p, mmu-miR-296-3p, mmu-miR-297a-5p, mmu-miR-297b-3p, mmu-miR-297b-5p, mmu-miR-297c-5p, mmu-miR-298-5p, mmu-miR-301a-3p, mmu-miR-301b-3p, mmu-miR-302a-3p, mmu-miR-302b-3p, mmu-miR-302d-3p, mmu-miR-3058-5p,
mmu-miR-3062-5p, mmu-miR-3064-3p, mmu-miR-3064-5p, mmu-miR-3065-5p, mmu-miR-3072-3p, mmu-miR-3074-2-3p, mmu-miR-3082-5p, mmu-miR-3085-3p, mmu-miR-3087-3p, mmu-miR-3089-5p, mmu-miR-3093-5p, mmu-miR-3095-3p, mmu-miR-3097-3p, mmu-miR-3097-5p, mmu-miR-30e-5p, mmu-miR-3100-5p, mmu-miR-3110-5p, mmu-miR-3113-5p, mmu-miR-32-5p, mmu-miR-320-3p, mmu-miR-324-3p, mmu-miR-327, mmu-miR-328-3p, mmu-miR-329-3p, mmu-miR-335-3p,
mmu-miR-335-5p, mmu-miR-339-3p, mmu-miR-339-5p, mmu-miR-340-5p, mmu-miR-343, mmu-miR-344-3p, mmu-miR-344b-3p, mmu-miR-344d-3p, mmu-miR-344e-3p, mmu-miR-345-3p, mmu-miR-3470a, mmu-miR-3470b, mmu-miR-3473a, mmu-miR-3473c, mmu-miR-3473d, mmu-miR-3474, mmu-miR-34a-5p, mmu-miR-34b-5p, mmu-miR-34c-5p, mmu-miR-3572-3p, mmu-miR-362-3p, mmu-miR-362-5p, mmu-miR-363-3p, mmu-miR-363-5p, mmu-miR-365-3p,
mmu-miR-367-3p, mmu-miR-369-3p, mmu-miR-370-3p, mmu-miR-374b-5p, mmu-miR-378a-3p, mmu-miR-409-5p, mmu-miR-410-3p, mmu-miR-410-5p, mmu-miR-425-5p, mmu-miR-429-3p, mmu-miR-431-5p, mmu-miR-449a-5p, mmu-miR-449b, mmu-miR-449c-5p, mmu-miR-450b-3p, mmu-miR-465a-5p, mmu-miR-465b-5p, mmu-miR-465c-5p, mmu-miR-466a-3p, mmu-miR-466a-5p, mmu-miR-466b-3p, mmu-miR-466b-5p, mmu-miR-466c-3p, mmu-miR-466c-5p, mmu-miR-466d-3p,
mmu-miR-466d-5p, mmu-miR-466e-3p, mmu-miR-466e-5p, mmu-miR-466f-3p, mmu-miR-466f-5p, mmu-miR-466h-5p, mmu-miR-466i-3p, mmu-miR-466i-5p, mmu-miR-466j, mmu-miR-466k, mmu-miR-466l-3p, mmu-miR-466l-5p, mmu-miR-466m-3p, mmu-miR-466m-5p, mmu-miR-466n-3p, mmu-miR-466n-5p, mmu-miR-466o-3p, mmu-miR-466o-5p, mmu-miR-466p-3p, mmu-miR-466p-5p, mmu-miR-466q, mmu-miR-467f, mmu-miR-467g, mmu-miR-471-3p, mmu-miR-486a-5p,
mmu-miR-488-3p, mmu-miR-494-3p, mmu-miR-495-3p, mmu-miR-499-5p, mmu-miR-503-5p, mmu-miR-5098, mmu-miR-5104, mmu-miR-511-3p, mmu-miR-5110, mmu-miR-5123, mmu-miR-5125, mmu-miR-5127, mmu-miR-532-3p, mmu-miR-539-5p, mmu-miR-541-5p, mmu-miR-546, mmu-miR-568, mmu-miR-590-5p, mmu-miR-592-5p, mmu-miR-653-5p, mmu-miR-665-3p, mmu-miR-668-3p, mmu-miR-669c-3p, mmu-miR-669c-5p, mmu-miR-669e-5p,
mmu-miR-669f-3p, mmu-miR-669h-3p, mmu-miR-669k-3p, mmu-miR-669m-3p, mmu-miR-669m-5p, mmu-miR-669n, mmu-miR-674-5p, mmu-miR-677-5p, mmu-miR-679-5p, mmu-miR-687, mmu-miR-690, mmu-miR-6908-3p, mmu-miR-692, mmu-miR-693-3p, mmu-miR-693-5p, mmu-miR-694, mmu-miR-696, mmu-miR-706, mmu-miR-709, mmu-miR-717, mmu-miR-741-3p, mmu-miR-743a-3p, mmu-miR-743b-3p, mmu-miR-758-3p, mmu-miR-759,
mmu-miR-7b-5p, mmu-miR-804, mmu-miR-875-3p, mmu-miR-876-5p, mmu-miR-882, mmu-miR-9-5p, mmu-miR-92a-3p, mmu-miR-92b-3p, mmu-miR-98-5p

microRNA set: neuron projection development (GO:0031175)
